CLL MUTATED GT CLL UNMUTATED
Homo sapiens, SignatureDB (Staudt laboratory)

Genes (17):
BANK1, CD274, CD82, EGR3, FCRL2, FCRL3, FGL2, FUT8, GEN1, HELLS, MDFIC, PDLIM1, RASGRP1, SESN3, SLAMF1, SNED1, ZBTB20
